# mir-25

Organism: Homo sapiens
Source: miEAA, miRBase Family precursor

microRNAs (4):
- hsa-mir-25
- hsa-mir-92a-1
- hsa-mir-92a-2
- hsa-mir-92b
